# arginine catabolic process (GO:0006527)

Organism: Danio rerio
Source: FishEnrichr library GO Biological Process GeneRIF
Set type: genes linked to the term through PubMed papers that mention both

Genes (9):
- dysf (dysferlin, limb girdle muscular dystrophy 2B (autosomal recessive))
- prmt2 (protein arginine methyltransferase 2)
- egfl7 (EGF like domain multiple 7)
- buc (bucky ball)
- prmt6 (protein arginine methyltransferase 6)
- gata5 (GATA binding protein 5)
- gadd45aa (growth arrest and DNA damage inducible alpha a)
- myh11a (myosin, heavy chain 11a, smooth muscle)
- gbf1 (golgi brefeldin A resistant guanine nucleotide exchange factor 1)
